Palythoa caribaeorum: curated Gene Ontology annotations
Source: UniProt-GOA
Evidence codes: EXP inferred from experiment

beta-N-acetylhexosaminidase activity (molecular function, GO:0004563)
- P85512 (Beta-hexosaminidase): enables, EXP PMID:18171621
